GO term: D-xylulokinase activity
Species: Xenopus laevis
Database: Gene Ontology annotations
Description: Catalysis of the reaction: D-xylulose + ATP = D-xylulose 5-phosphate + ADP + H+.
Identifier: GO:0004856
Parent terms: is a phosphotransferase activity, alcohol group as acceptor; is a carbohydrate kinase activity
Aspect: molecular function
Evidence codes: IEA electronic annotation

Genes annotated directly (1):
- xylb.L (xylulokinase homolog (H. influenzae) L homeolog): enables, IEA
